Disease: enhanced S-cone syndrome 2
Species: Xenopus laevis
Database: Alliance of Genome Resources disease annotations
Description: A retinal disease that is characterized by an increased number of cones in the retina, primarily those expressing S-cone opsins that has material basis in compound heterozygous and homozygous mutation in the NRL gene on chromosome 14q11.
Identifier: DOID:0061232
Synonyms: ESCS2
Parent terms: is a enhanced S-cone syndrome
Evidence codes: IEA electronic annotation

Associated genes (2):
- nrl.L (neural retina leucine zipper L homeolog): implicated via orthology, IEA based on NRL (Hsa)
- nrl.S (neural retina leucine zipper S homeolog): implicated via orthology, IEA based on NRL (Hsa)
